Organism: Homo sapiens
Source: Enrichr library Enrichr Users Contributed Lists 2020
Set type: gene lists contributed by users
Resource: https://maayanlab.cloud/Enrichr

Up-regulated or higher (25):
CEACAM6, CEACAM1, PSG4, ROM1, PSG9, A2M, PSG3, PSG7, FFAR2, PSG6, SPR, ASCL1, PSG8, IFITM3, PSG1, CFB, CEACAM5, NNMT, C2, HS6ST1, IFITM2, CEACAM7, LOXL4, ELFN1, SERPINA3

Gene list: Calpeptin Down SARS CoV 2 Sample7 Set1
